microRNA set: Serinc1
Species: Mus musculus
Database: miEAA, miRTarBase mature

microRNAs (7):
mmu-miR-15a-5p mmu-miR-17-5p mmu-miR-190a-5p mmu-miR-26a-5p mmu-miR-380-3p mmu-miR-743a-3p mmu-miR-743b-3p
